microRNA set: LHPP
Species: Homo sapiens
Database: miEAA, miRTarBase mature

microRNAs (36):
- hsa-miR-1207-5p
- hsa-miR-1247-3p
- hsa-miR-1825
- hsa-miR-1827
- hsa-miR-224-3p
- hsa-miR-3130-3p
- hsa-miR-3160-3p
- hsa-miR-3187-3p
- hsa-miR-335-5p
- hsa-miR-3650
- hsa-miR-3929
- hsa-miR-4252
- hsa-miR-4435
- hsa-miR-4478
- hsa-miR-4487
- hsa-miR-4537
- hsa-miR-455-3p
- hsa-miR-4649-3p
- hsa-miR-4701-5p
- hsa-miR-4763-3p
- hsa-miR-485-5p
- hsa-miR-5093
- hsa-miR-5186
- hsa-miR-522-3p
- hsa-miR-548s
- hsa-miR-558
- hsa-miR-5584-5p
- hsa-miR-588
- hsa-miR-6499-3p
- hsa-miR-6516-5p
- hsa-miR-665
- hsa-miR-6808-5p
- hsa-miR-6884-5p
- hsa-miR-6893-5p
- hsa-miR-7160-5p
- hsa-miR-940
